Abnormal Facial Morphology (MP:0003743)
Mus musculus, Enrichr library KOMP2 Mouse Phenotypes 2022

Set type: genes associated with a phenotype
Resource: https://www.mousephenotype.org/

Genes (46):
Msx1, Tbc1d32, Ubn2, Rab34, Xpot, Abca12, Ptov1, Fuz, Pcsk5, Cdk20, Tmem132a, Col27a1, Wdfy3, Ednra, Cacna1s, Dnmt3b, Shroom3, Kif1b, Pkdcc, Mthfd2, Col11a1, Hesx1, Slc25a1, Snx3, Focad,
Slc35d1, Pcgf3, Bcl11b, Cep290, Hmox1, Rbm45, Uggt1, Slc26a2, Gabpa, Sppl3, Rexo1, Gdf11, Ebf2, Nxn, Med13l, Axin2, Mllt10, Enkur, Ube3b, Tuba1a, Papss2
